osteoporosis
Homo sapiens, Enrichr library OMIM Expanded

Set type: genes associated with a disease
Resource: http://www.omim.org/downloads

Genes (87):
- ADCY1 (adenylate cyclase 1)
- ADCY2 (adenylate cyclase 2)
- ADCY5 (adenylate cyclase 5)
- ADORA2A (adenosine A2a receptor)
- ADRB2 (adrenoceptor beta 2)
- AHR (aryl hydrocarbon receptor)
- AIP (AHR interacting HSP90 co-chaperone)
- AKAP13 (A-kinase anchoring protein 13)
- APC (APC regulator of Wnt signaling pathway)
- ARHGEF4 (Rho guanine nucleotide exchange factor 4)
- ARNT (aryl hydrocarbon receptor nuclear translocator)
- AXIN2 (axin 2)
- BMND8 (bone mineral density quantiative trait locus 8)
- BUB1 (BUB1 mitotic checkpoint serine/threonine kinase)
- CALCA (calcitonin related polypeptide alpha)
- CALCR (calcitonin receptor)
- CAV1 (caveolin 1)
- CAV3 (caveolin 3)
- CCND1 (cyclin D1)
- CDK1 (cyclin dependent kinase 1)
- CDX2 (caudal type homeobox 2)
- CEBPA (CCAAT enhancer binding protein alpha)
- CGA (glycoprotein hormones, alpha polypeptide)
- COL1A1 (collagen type I alpha 1 chain)
- COL1A2 (collagen type I alpha 2 chain)
- CREB1 (cAMP responsive element binding protein 1)
- CREBBP (CREB binding lysine acetyltransferase)
- CRHR1 (corticotropin releasing hormone receptor 1)
- CSNK2A1 (casein kinase 2 alpha 1)
- CSNK2A2 (casein kinase 2 alpha 2)
- CTBP1 (C-terminal binding protein 1)
- CTNNB1 (catenin beta 1)
- CXCR2 (C-X-C motif chemokine receptor 2)
- DRD1 (dopamine receptor D1)
- DRD2 (dopamine receptor D2)
- EGFR (epidermal growth factor receptor)
- EP300 (EP300 lysine acetyltransferase)
- FOS (Fos proto-oncogene, AP-1 transcription factor subunit)
- FUS (FUS DNA/RNA binding protein)
- GIPC1 (GIPC PDZ domain containing family member 1)
- GNAI2 (G protein subunit alpha i2)
- GNAQ (G protein subunit alpha q)
- GNAS (GNAS complex locus)
- GTF2B (general transcription factor IIB)
- HDAC2 (histone deacetylase 2)
- HMGA2 (high mobility group AT-hook 2)
- HNF1A (HNF1 homeobox A)
- HNF1B (HNF1 homeobox B)
- HNF4A (hepatocyte nuclear factor 4 alpha)
- HSP90AA1 (heat shock protein 90 alpha family class A member 1)
- IGF1R (insulin like growth factor 1 receptor)
- IQGAP1 (IQ motif containing GTPase activating protein 1)
- JAK1 (Janus kinase 1)
- JAK2 (Janus kinase 2)
- KPNA2 (karyopherin subunit alpha 2)
- LHB (luteinizing hormone subunit beta)
- LHCGR (luteinizing hormone/choriogonadotropin receptor)
- LRP5 (LDL receptor related protein 5)
- MEN1 (menin 1)
- NCOR2 (nuclear receptor corepressor 2)
- NFKB1 (nuclear factor kappa B subunit 1)
- NHERF1 (NHERF family PDZ scaffold protein 1)
- NR2F1 (nuclear receptor subfamily 2 group F member 1)
- OPRD1 (opioid receptor delta 1)
- PDLIM4 (PDZ and LIM domain 4)
- PIK3R1 (phosphoinositide-3-kinase regulatory subunit 1)
- PLAG1 (PLAG1 zinc finger)
- POU2F1 (POU class 2 homeobox 1)
- PPARA (peroxisome proliferator activated receptor alpha)
- PPP2CA (protein phosphatase 2 catalytic subunit alpha)
- PRKACA (protein kinase cAMP-activated catalytic subunit alpha)
- PTGIR (prostaglandin I2 receptor)
- PTK2 (protein tyrosine kinase 2)
- PTPN13 (protein tyrosine phosphatase non-receptor type 13)
- PTPRK (protein tyrosine phosphatase receptor type K)
- PTPRU (protein tyrosine phosphatase receptor type U)
- RELA (RELA proto-oncogene, NF-kB subunit)
- RGS18 (regulator of G protein signaling 18)
- SLC34A1 (solute carrier family 34 member 1)
- SMAD1 (SMAD family member 1)
- STAT3 (signal transducer and activator of transcription 3)
- TFAP2A (transcription factor AP-2 alpha)
- THRA (thyroid hormone receptor alpha)
- TSHB (thyroid stimulating hormone subunit beta)
- TSHR (thyroid stimulating hormone receptor)
- VDR (vitamin D receptor)
- VIPR1 (vasoactive intestinal peptide receptor 1)
